# protein-malonyllysine demalonylase activity (GO:0036054)

Organism: Homo sapiens
Source: miEAA, GO Annotations indirect mature

microRNAs (1):
- hsa-miR-335-5p
